Organism: Homo sapiens
Source: ChEA3 tissue library, liver
Content: genes co-expressed with the factor in samples of this tissue

Co-expressed genes (300):
ZNF629, SPINDOC, PPP1R9B, KLC2, RPTOR, CTC-281F24.5, NACC1, FOXK2, LZTS2, DNAJC5, ATXN7L3, TBC1D10B, MAZ, PLCB3, LLGL1, EDC4, PLEKHM2, PRMT2IP, SH3GL1, MTA1, BCR, PLXNA1, U2AF2, BICD1, RABL6,
TRIM28, GTF3C1, NEURL4, LIMK1, TAOK2, ZSWIM9, RHOBTB2, SMARCA4, KATNIP, PRRC2A, FAM53C, HMGXB3, ARFGAP1, YKT6, CTB-50L17.10, SENP3, ABL1, DBN1, PIEZO1, GOLGA2P10, PIP5K1C, FBXW8, GOLGA3, NLGN2, ANKRD52,
CSNK1G2, PABPC4, RCC2, CARM1, GLIS2, RBM15B, CTDNEP1, UNC119B, CHPF2, LMNB2, SBF1, TMEM184B, SCAF1, JRK, SELENON, DCTN1, MIER2, KHSRP, EHMT2, ATXN2L, ZBTB45P2, PCNX3, RIPOR1, CEP131, DYNC1H1,
GTF3C2, SLC4A2, FAM171A2, BAHD1, RAVER1, DDN, ADO, MTHFD1L, BEND3, PTBP1, RAB35, DHX37, HOMER3, DCTN5, SEPTIN9, RAB11FIP5, CASTOR2, AGAP1, FGD1, ZBTB12, AXIN1, CAPN15, CSPG4P10, SETD1A, MAP2K2,
ZNF865, DHX57, RAI1, RGP1, TPD52L2, MAP7D1, SLC16A3, DLG5, GATAD2A, ZBTB45P1, ZNF598, FOXC1, HCFC1, PRAG1, KIF7, TNPO2, BMS1, GPR107, KPNA6, MAP3K10, TTYH3, HSPA12A, GCN1, NELFB, ARHGAP39,
RP11-250H24.2, ITPRIPL2, ZNF579, PRDM4, RAP1GAP2, SOX12, MYO9B, CSNK2A1, MNT, MYADML2, PPP1R37, COLGALT1, CABIN1, HOXA3, HNRNPA0, SH3BP1, TFAP2E, ZSCAN20, CPSF1, SIX5, KRABD3, PKN1, TRIOBP, MICALL1, NOMO1,
ZNF646, CIZ1, TBKBP1, CAMSAP1, SRGAP2, GOLGA2P7, ZNF282, ADCY6, ARHGEF25, FSCN2, STX6, GTF2F1, CAD, ATP2A1, MEGF8, TOR4A, CCDC86, FAM90A1, GRAMD1A, FKBP10, PRRT3, FBXO41, PTPRS, BAG6, GAPDHS,
BEND3P3, MEX3D, STIP1, EPN2, TRRAP, MAFG, NT5DC2, NAT14, TRAF7, DEF8, LRP4, ALX3, YAP1, USP22, POLR3A, FBRS, FLNA, SNRNP200, AMZ1, RPS6KA4, GTF2IRD1, PPP1R14B, DDB1, HNRNPUL1, INTS1,
CSNK1G1, ATP8B2, GNA12, NOMO2, BAHCC1, SPNS1, ILF3, ZNF142, DCAF15, CBX1, ZNF710, HOXA4, SAPCD2, ZFTA, HOXA1, VARS1, POLR3D, RCC1, CHD3, SPTAN1, RECQL4, LSM14B, RRP12, NCOR2, PACS2,
RANBP3, PIK3R2, RNF40, ZNF71, EVI5L, PKD1P6, VPS18, PRRC2B, SLC6A6, GOLGA2, SIN3B, JADE2, GMEB2, UNC45A, DNAAF5, ALYREF, CTTNBP2NL, SERPINH1, DHX38, HDAC7, ZSWIM4, PCBP1, BEND3P1, INPPL1, CUL7,
CUEDC1, GNB1, NCDN, IGF2BP1, EEF2, DRAM1, LARP6, ABCC1, ASB6, FSCN1, MED22, HDLBP, NCKAP5L, HEXIM1, UPF1, RBM19, CLSTN1, LA16C-60H5.7, AL034550.1, CBX2, RPS10, P3H3, ZFAT, CCAR2, DOT1L,
TRAF3, ITPR3, NDOR1, ELF4, CSPG4, GPSM1, FLII, ZMYND19, SKOR1, KTI12, TMEM44, ACIN1, EP400, CRAMP1, TMEM201, TP53BP1, CHD4, ABCB9, CTD-2331H12.8, SNX8, BMF, CLIP2, QSOX2, HOXA7, CDK16

Transcription factor: FBXL19 (F-box and leucine rich repeat protein 19)
